Organism: Caenorhabditis elegans
Source: Gene Ontology annotations
Aspect: biological process
Evidence codes: IBA biological aspect of ancestor; IDA direct assay; IEA electronic annotation; IMP mutant phenotype; NAS non-traceable author statement; TAS traceable author statement

Genes annotated directly (32):
- brc-1 (Breast cancer type 1 susceptibility protein homolog;RING-type E3 ubiquitin transferase BRCA1): involved in, IMP PMID:14711411; IEA
- brd-1 (BRCA1-associated RING domain protein 1): involved in, IMP PMID:14711411; IBA
- cku-70 (Ku domain-containing protein): involved in, IMP PMID:16099946
- cku-80 (ATP-dependent DNA helicase II subunit 2;Ku C-terminal domain-containing protein;Ku_PK_bind domain-containing protein): involved in, IMP PMID:16099946; IEA
- crn-1 (Flap endonuclease 1): involved in, TAS PMID:12840007; IBA
- exo-3 (DNA-(apurinic or apyrimidinic site) endonuclease;exodeoxyribonuclease III): involved in, IMP PMID:11778048; IEA
- fan-1 (Fanconi-associated nuclease;Fanconi-associated nuclease 1 homolog): involved in, IMP PMID:20603015; IMP PMID:20603016; IEA
- fcd-2 (FANCD2): involved in, IMP PMID:20603015; IEA
- his-12 (Histone H2A): involved in, NAS PMID:2544730
- his-16 (Histone H2A): involved in, NAS PMID:2544730
- his-19 (Histone H2A): involved in, NAS PMID:2544730
- his-21 (Histone H2A): involved in, NAS PMID:2544730
- his-3 (Histone H2A): involved in, NAS PMID:2544730
- his-30 (Histone H2A): involved in, NAS PMID:2544730
- his-33 (Histone H2A): involved in, NAS PMID:2544730
- his-43 (Histone H2A): involved in, NAS PMID:2544730
- his-47 (Histone H2A): involved in, NAS PMID:2544730
- his-51 (Histone H2A): involved in, NAS PMID:2544730
- his-53 (Histone H2A): involved in, NAS PMID:2544730
- his-57 (Histone H2A): involved in, NAS PMID:2544730
- his-61 (Histone H2A): involved in, NAS PMID:2544730
- his-65 (Histone H2A): involved in, NAS PMID:2544730
- his-68 (Histone H2A): involved in, NAS PMID:2544730
- his-7 (Histone H2A): involved in, NAS PMID:2544730
- hpr-17 (uncharacterized protein): involved in, IEA; IBA
- lig-4 (DNA ligase IV): involved in, IMP PMID:16702421; IMP PMID:17060623; IEA
- nse-4 (Non-structural maintenance of chromosomes element 4): involved in, IEA; IBA
- nth-1 (Endonuclease III homolog): involved in, IMP PMID:16783005; IEA
- rfc-3 (Replication factor C subunit 3): involved in, IBA; IEA
- tdpo-1 (Tyrosyl-DNA phosphodiesterase 1;UBC core domain-containing protein;putative tyrosyl-DNA phosphodiesterase): involved in, IEA; IBA
- ubc-1 (Ubiquitin-conjugating enzyme E2 1): involved in, IDA PMID:7546294; IBA; IEA
- ZK1098.3 (uncharacterized protein): involved in, IMP PMID:41183359

Genes annotated directly: involved in, IEA (44):
agt-1, apn-1, atm-1, C11G6.2, C25F9.2, dvc-1, ekl-4, ercc-1, exo-1, F23F1.5, F35H10.5, F42A6.5, fnci-1, gtf-2H2C, helq-1, him-6, K07C5.3, lig-1, mus-81, nse-1, pif-1, pola-1, pold-1, pole-1, polg-1,
polh-1, polk-1, polq-1, rad-50, rad-51, rev-1, rev-3, rfc-1, rfs-1, rpa-1, rpa-2, rtel-1, slx-1, T19C9.10, ung-1, wrn-1, xpc-1, Y116F11A.1, Y73B6BL.14

Genes annotated directly: involved in, IBA (23):
ctf-4 D1053.2 ddb-1 dot-1.1 dot-1.2 dot-1.3 dot-1.4 dot-1.5 F40G9.17 F44B9.8 F45E1.4 F54E12.2 hpr-9 mnat-1 mrt-2 nanp-1 rfc-2 rfc-4 smrc-1 T23H2.3 tim-1 top-3A top-3B

Further genes annotated to more specific terms (87):
atl-1, brc-2, C23H4.6, C27H6.9, C44C10.10, coh-1, com-1, csa-1, csb-1, D1007.8, dog-1, dss-1, eme-1, evl-18, F53H4.6, gcna-1, gen-1, gtf-2H1, gtf-2H3, gtf-2H4, gtf-2H5, him-14, him-18, hsr-9, JC8.7,
K02F3.12, lem-3, mcm-2, mcm-3, mcm-4, mcm-5, mcm-6, mcm-7, mlh-1, mre-11, mrt-1, msh-2, msh-5, msh-6, mut-7, mys-1, nabp-1, nap-1, parp-1, parp-2, pcn-1, pms-2, pph-4.1, pph-4.2, psf-2,
R03H10.6, R03H10.7, R04F11.3, rad-23, rad-54.B, rad-54.L, rcq-5, rec-8, rmh-1, rmh-2, rmif-2, rnh-2, rpa-4, rpb-9, scc-1, scc-2, scc-3, sld-5, smc-5, smc-6, smrd-1, spo-11, sws-1, T02C1.2, T24H7.9,
tank-1, tdpt-1, ubql-1, uvs-1, wdr-48, xpa-1, xpb-1, xpd-1, xpf-1, Y57A10A.13, ZK1248.11, ztf-8

GO term: DNA repair
The process of restoring DNA after damage. Genomes are subject to damage by chemical and physical agents in the environment (e.g. UV and ionizing radiations, chemical mutagens, fungal and bacterial toxins, etc.) and by free radicals or alkylating agents endogenously generated in metabolism. DNA is also damaged because of errors during its replication. A variety of different DNA repair pathways have been reported that include direct reversal, base excision repair, nucleotide excision repair, photoreactivation, bypass, double-strand break repair pathway, and mismatch repair pathway.
Identifier: GO:0006281
Parent terms: is a DNA metabolic process; is a DNA damage response
Child terms with annotated genes: recombinational repair (57); DNA synthesis involved in DNA repair (1); base-excision repair (10); nucleotide-excision repair (35); mismatch repair (10); double-strand break repair (81); DNA alkylation repair (1); interstrand cross-link repair (7); mitochondrial DNA repair (1); DNA replication proofreading (2); UV-damage excision repair (3); protein-DNA covalent cross-linking repair (3)
